TAX transcriptionally-activated glycoprotein 1 (OX40)
Therapeutic Target Database, clinical trial target

Gene: TNFSF4
Synonyms: Tumor necrosis factor ligand superfamily member 4; TNFSF4; OX40L; Glycoprotein Gp34; CD252
Class: Cytokine: tumor necrosis factor
Function: Cytokine that binds to TNFRSF4. Co-stimulates T-cell proliferation and cytokine production.

Drugs by highest clinical status
Phase 3: AMG 386 (modulator)
Phase 2: RG7888; Amlitelimab
Phase 1: MEDI6383; mRNA-2416; SAR442970; mRNA-2752
